Curated Gene Ontology annotations of one organism
Evidence codes: ISS sequence or structural similarity

extracellular region (cellular component, GO:0005576)
- ASIP (Agouti-signaling protein): located in, ISS

receptor antagonist activity (molecular function, GO:0048019)
- ASIP: enables, ISS

type 1 melanocortin receptor binding (molecular function, GO:0070996)
- ASIP: enables, ISS

melanin biosynthetic process (biological process, GO:0042438)
- ASIP: involved in, ISS

negative regulation of adenylate cyclase-activating G protein-coupled receptor signaling pathway (biological process, GO:0106072)
- ASIP: involved in, ISS

Organism: Macaca cyclopis
